Organism: Homo sapiens
Source: Harmonizome dataset DisGeNET Gene-Phenotype Associations
Set type: phenotype
Association: gene-phenotype associations curated from genetic association studies
Measurement: genetic association by data aggregation from genome-wide association and other genetic association studies

Genes (34):
- PACS1 (phosphofurin acidic cluster sorting protein 1)
- SUZ12 (SUZ12 polycomb repressive complex 2 subunit)
- POLR3A (RNA polymerase III subunit A)
- HERC1 (HECT and RLD domain containing E3 ubiquitin protein ligase family member 1)
- RPS6KA3 (ribosomal protein S6 kinase A3)
- PSAT1 (phosphoserine aminotransferase 1)
- KDM5C (lysine demethylase 5C)
- AIP (AHR interacting HSP90 co-chaperone)
- NSD1 (nuclear receptor binding SET domain protein 1)
- KIT (KIT proto-oncogene, receptor tyrosine kinase)
- BSCL2 (BSCL2 lipid droplet biogenesis associated, seipin)
- INSR (insulin receptor)
- SDHB (succinate dehydrogenase complex iron sulfur subunit B)
- CAVIN1 (caveolae associated protein 1)
- EZH2 (enhancer of zeste 2 polycomb repressive complex 2 subunit)
- PEX6 (peroxisomal biogenesis factor 6)
- SHANK3 (SH3 and multiple ankyrin repeat domains 3)
- GPR101 (G protein-coupled receptor 101)
- CAV1 (caveolin 1)
- ASNS (asparagine synthetase (glutamine-hydrolyzing))
- EED (embryonic ectoderm development)
- SDHC (succinate dehydrogenase complex subunit C)
- FIBP (FGF1 intracellular binding protein)
- PHGDH (phosphoglycerate dehydrogenase)
- DEAF1 (DEAF1 transcription factor)
- PIGL (phosphatidylinositol glycan anchor biosynthesis class L)
- PHF8 (PHD finger protein 8)
- FOS (Fos proto-oncogene, AP-1 transcription factor subunit)
- ABCC9 (ATP binding cassette subfamily C member 9)
- PEX1 (peroxisomal biogenesis factor 1)
- AGPAT2 (1-acylglycerol-3-phosphate O-acyltransferase 2)
- TMEM94 (transmembrane protein 94)
- PPARG (peroxisome proliferator activated receptor gamma)
- TAF1 (TATA-box binding protein associated factor 1)

Gene list: Large Hand
Link: https://www.disgenet.org/browser/0/1/0/C0426870
